Organism: Homo sapiens
Source: miEAA, miRPathDB GO Biological process mature

microRNAs (1):
hsa-miR-4799-5p

microRNA set: brainstem development
